Organism: Homo sapiens
Source: Harmonizome dataset PFOCR Pathway Figure Associations 2023
Set type: pathway

Genes (10):
RELA, FLNC, CREBBP, LAT, RELB, CDKN2AIP, EGR1, CDH1, CARF, TP53

Set: PMC3058926__F4
Proof of Concept: A review on how network and systems biology approaches aid in the discovery of potent anticancer drug combinations (Pathway Figure Optical Character Recognition, )
Study: PMC3058926
Link: https://pfocr.wikipathways.org/figures/PMC3058926__F4.html
